Gene list: PMC8514013-bloodcandisc-2-450-s007.xlsx-FOXP3 mRNA-Unnamed 2 FOXP3
Species: Homo sapiens
Database: Enrichr library Rummagene transcription factors
Study: PMC8514013
Set type: gene sets mined from supplementary tables of open-access papers
Resource: https://rummagene.com/

Genes (75):
ALOX5AP ANXA1 ANXA5 ARHGAP15 ARID5B CAPG CBLB CCL5 CD40LG CD6 CD7 CD74 CLU CST7 CTLA4 CTSW DSTN EZR FCMR FOXP3 GLUL GZMA HCST HLA-DQA1 HLA-DQA2
HLA-DRA HLA-DRB1 HLA-DRB3 HLA-DRB4 HLA-DRB5 HOPX ID2 IL7R ISG15 ITGB2 ITM2C JUN JUND LAG3 LDHA LGALS1 LRRC32 LYAR MAL MT-ATP6 MT-ND2 MT-ND3 MT-ND4L NFKBIZ NOSIP
NSMCE1 NT5E PCSK1N PELI1 PMAIP1 RTKN2 S100A4 S100A6 SAT1 SELL SESN3 SH3BGRL3 SHMT2 SIRPB1 SIRPG SPINK2 STAM TIGIT TIMP1 TNFRSF4 TSPO TTN TUBA4A USP15 YWHAQ
